Organism: Xenopus tropicalis
Source: Gene Ontology annotations
Aspect: cellular component
Evidence codes: IEA electronic annotation

Genes annotated directly (2):
- sntg1: part of, IEA
- sntg2: part of, IEA

GO term: syntrophin complex
A protein complex that includes alpha-, beta1-, beta2-syntrophins and syntrophin-like proteins; the syntrophin complex binds to the second half of the carboxy-terminal domain of dystrophin; also associates with neuronal nitric oxide synthase.
Identifier: GO:0016013
Parent terms: is a plasma membrane protein complex; part of dystrophin-associated glycoprotein complex
